Relations of Homo sapiens CANX in curated interaction databases, through Pathway Commons (part 2 of 2)

CANX interacts with MAT2A (IntAct/BioGRID) [PMID 29568061]; MBTPS1 (IntAct/BioGRID/HPRD) [PMID 11756446, 29568061, 33961781, 35271311]; MCF2L2 (IntAct/BioGRID) [PMID 30021884]; MDM2 (BioGRID) [PMID 24583282]; MEPCE (BioGRID) [PMID 29845934]; MET (IntAct/BioGRID) [PMID 35384245, 36736316]; METTL14 (IntAct/BioGRID) [PMID 29507755]; METTL9 (BioGRID) [PMID 33961781, 35271311]; MFGE8 (BioGRID) [PMID 35271311]; MGRN1 (BioGRID) [PMID 35271311]; MGST3 (BioGRID) [PMID 31536960]; MIA3 (IntAct/BioGRID) [PMID 29568061]; MIS18A (IntAct/BioGRID) [PMID 29568061]; MLEC (BioGRID) [PMID 35271311]; MMGT1 (IntAct/BioGRID) [PMID 27342126, 29568061, 35271311]; MOGS (IntAct/BioGRID) [PMID 26344197, 29568061, 35271311]; MOSPD2 (IntAct/BioGRID) [PMID 29568061]; MOXD1 (BioGRID) [PMID 35271311]; MPPE1 (IntAct/BioGRID) [PMID 28514442, 33961781]; MPZL1 (BioGRID) [PMID 35271311]; MRPL12 (IntAct/BioGRID) [PMID 29568061]; MRPL16 (IntAct/BioGRID) [PMID 30021884]; MSH2 (BioGRID) [PMID 35271311]; MSMO1 (BioGRID) [PMID 35271311]; MT-CO2 (BioGRID) [PMID 26344197, 31536960].
CANX interacts with MTDH (IntAct/BioGRID) [PMID 29568061]; MTNR1A (IntAct/BioGRID/HPRD) [PMID 17215244, 26514267]; MTNR1B (IntAct/BioGRID/HPRD) [PMID 17215244, 26514267]; MXRA7 (IntAct/BioGRID) [PMID 29568061]; MYC (BioGRID) [PMID 36424410]; MYCBPAP (IntAct/BioGRID) [PMID 29568061]; MYL12A (BioGRID) [PMID 31536960]; MYLK (IntAct/BioGRID) [PMID 32707033]; MYLK4 (IntAct/BioGRID) [PMID 32707033]; MYO1B (IntAct/BioGRID) [PMID 29568061]; MYO1D (IntAct/BioGRID) [PMID 29568061]; MYO3A (IntAct/BioGRID) [PMID 30021884]; MYO6 (IntAct/BioGRID) [PMID 29568061]; NACA (IntAct/BioGRID) [PMID 29568061]; NAGA (BioGRID) [PMID 35271311]; NAGLU (IntAct/BioGRID) [PMID 29568061, 35271311]; NAPA (IntAct/BioGRID) [PMID 29568061]; NAT10 (IntAct/BioGRID) [PMID 29568061]; NAXD (BioGRID) [PMID 33961781]; NCBP1 (IntAct) [PMID 32960270]; NCBP2 (IntAct/BioGRID) [PMID 29568061, 32960270]; NCEH1 (IntAct/BioGRID) [PMID 28514442, 33961781, 35271311]; NCK1 (IntAct/BioGRID) [PMID 29568061]; NCKIPSD (BioGRID) [PMID 35831314]; NCLN (BioGRID) [PMID 26344197].
CANX interacts with NCR3 (BioGRID) [PMID 33961781]; NCSTN (IntAct/BioGRID) [PMID 29568061, 35271311]; NDC1 (IntAct/BioGRID) [PMID 29568061, 35271311]; NDRG1 (IntAct/BioGRID/HPRD) [PMID 17220478]; NDST2 (BioGRID) [PMID 33961781]; NDUFA13 (IntAct/BioGRID) [PMID 29568061]; NDUFA4 (BioGRID) [PMID 31536960]; NDUFA5 (BioGRID) [PMID 31536960]; NDUFA8 (BioGRID) [PMID 31536960]; NDUFA9 (BioGRID) [PMID 31536960]; NDUFB10 (BioGRID) [PMID 31536960]; NDUFS1 (BioGRID) [PMID 31536960]; NDUFS2 (BioGRID) [PMID 31536960]; NDUFS3 (BioGRID) [PMID 31536960]; NDUFS6 (BioGRID) [PMID 31536960]; NDUFS7 (BioGRID) [PMID 31536960]; NDUFS8 (BioGRID) [PMID 31536960]; NDUFV1 (BioGRID) [PMID 31536960]; NDUFV2 (BioGRID) [PMID 31536960]; NECTIN2 (BioGRID) [PMID 35271311]; NEK4 (IntAct/BioGRID) [PMID 25798074]; NEMP1 (IntAct/BioGRID) [PMID 29568061]; NETO2 (BioGRID) [PMID 35271311]; NFXL1 (IntAct/BioGRID) [PMID 29568061, 35271311]; NHLRC2 (BioGRID) [PMID 30397336].
CANX interacts with NHLRC3 (BioGRID) [PMID 35271311]; NIPSNAP1 (BioGRID) [PMID 31536960]; NIPSNAP2 (BioGRID) [PMID 31536960]; NNT (BioGRID) [PMID 31536960]; NOP16 (IntAct/BioGRID) [PMID 29568061]; NOP53 (IntAct/BioGRID) [PMID 29568061]; NOP56 (BioGRID) [PMID 34079125]; NPC1 (BioGRID) [PMID 35271311]; NPHS1 (BioGRID) [PMID 24303155]; NPLOC4 (IntAct/BioGRID) [PMID 29568061]; NPTN (BioGRID) [PMID 31536960, 35271311]; NPTX1 (BioGRID) [PMID 35271311]; NR2C2 (BioGRID) [PMID 30463901]; NR3C1 (BioGRID) [PMID 35124280]; NRAS (IntAct) [PMID 30194290]; NRBP1 (IntAct/BioGRID) [PMID 32707033]; NRP2 (BioGRID) [PMID 35271311]; NRROS (IntAct/BioGRID) [PMID 28514442, 33961781]; NSDHL (IntAct/BioGRID) [PMID 29568061]; NSF (IntAct/BioGRID) [PMID 29568061]; NTRK1 (IntAct/BioGRID) [PMID 25921289, 35384245]; NTRK3 (IntAct/BioGRID) [PMID 32707033, 35384245]; NUDCD2 (BioGRID) [PMID 32665550]; NUP107 (IntAct/BioGRID) [PMID 29568061]; NUP133 (IntAct/BioGRID) [PMID 29568061].
CANX interacts with NUP155 (IntAct/BioGRID) [PMID 29568061]; NUP160 (IntAct/BioGRID) [PMID 29568061]; NUP210 (BioGRID) [PMID 35271311]; NUP37 (IntAct/BioGRID) [PMID 29568061]; NUP98 (IntAct) [PMID 29568061]; OBSL1 (BioGRID) [PMID 31343991]; OCRL (BioGRID) [PMID 35271311]; OGFOD3 (IntAct/BioGRID) [PMID 26186194, 28514442, 29568061, 33961781]; OPCML (IntAct/BioGRID) [PMID 28514442, 33961781]; OPRD1 (IntAct/BioGRID) [PMID 11054417, 20528919]; OS9 (BioGRID) [PMID 35271311]; OSBPL11 (IntAct/BioGRID) [PMID 29568061]; OSBPL8 (IntAct/BioGRID) [PMID 29568061]; OSBPL9 (IntAct/BioGRID) [PMID 29568061]; OST4 (BioGRID) [PMID 35271311]; OTUB1 (IntAct) [PMID 26752685]; P2RX2 (IntAct/BioGRID) [PMID 28514442, 33961781]; P2RX5 (IntAct/BioGRID) [PMID 28514442, 33961781]; P2RY6 (IntAct/BioGRID) [PMID 30833792]; P3H4 (BioGRID) [PMID 35271311]; P4HA1 (BioGRID) [PMID 31536960]; P4HB (IntAct/BioGRID) [PMID 22045338, 35271311]; PACC1 (BioGRID) [PMID 35271311]; PAGE4 (BioGRID) [PMID 32698014]; PAK6 (IntAct/BioGRID) [PMID 32707033].
CANX interacts with PANX1 (BioGRID) [PMID 34079125]; PAQR9 (BioGRID) [PMID 31904842]; PARP1 (BioGRID) [PMID 35013556]; PBXIP1 (BioGRID) [PMID 35271311]; PC (BioGRID) [PMID 26344197]; PCM1 (BioGRID) [PMID 35384245, 36736316]; PCYOX1 (BioGRID) [PMID 35271311]; PCYOX1L (IntAct/BioGRID) [PMID 29568061, 35271311]; PDCL (IntAct/BioGRID) [PMID 29568061]; PDGFRA (IntAct/BioGRID) [PMID 35384245]; PDGFRB (IntAct/BioGRID) [PMID 35384245]; PDHA1 (BioGRID) [PMID 31536960]; PDHB (BioGRID) [PMID 31536960]; PDIA3 (BIND/IntAct/BioGRID/HPRD) [PMID 9545232, 10436013, 12052826, 12239218, 22045338, 35271311]; PDIA4 (BioGRID) [PMID 34079125, 35271311]; PDIA6 (BioGRID) [PMID 26344197]; PDLIM1 (IntAct/BioGRID) [PMID 29568061]; PDZD8 (IntAct/BioGRID) [PMID 29568061]; PEBP1 (IntAct/BioGRID) [PMID 31980649]; PEX3 (BioGRID) [PMID 34079125]; PGAM5 (IntAct/BioGRID) [PMID 29568061]; PGAP1 (BioGRID) [PMID 35271311]; PGRMC1 (IntAct/BioGRID) [PMID 21081644, 29568061, 35271311]; PGRMC2 (IntAct/BioGRID) [PMID 29568061, 35271311]; PHB1 (IntAct/BioGRID) [PMID 27025967, 29568061, 31536960].
CANX interacts with PHB2 (BioGRID) [PMID 31536960]; PIGG (BioGRID) [PMID 35271311]; PIGK (BioGRID) [PMID 12582175, 35271311]; PIGS (BioGRID) [PMID 35271311]; PIGT (BioGRID) [PMID 35271311]; PIH1D1 (BioGRID) [PMID 28515276]; PINK1 (BioGRID) [PMID 31300519]; PKD2 (BioGRID) [PMID 11901144]; PKDCC (IntAct/BioGRID) [PMID 32707033]; PKMYT1 (IntAct/BioGRID) [PMID 32707033]; PLAT (BioGRID) [PMID 35271311]; PLD3 (IntAct/BioGRID) [PMID 29568061]; PLD6 (BioGRID) [PMID 35007762]; PLEKHA4 (BioGRID) [PMID 31091453]; PLEKHM3 (BioGRID) [PMID 33961781]; PLOD1 (BioGRID) [PMID 35271311]; PLOD2 (BioGRID) [PMID 35271311]; PLP1 (HPRD) [PMID 12805210]; PLTP (IntAct/BioGRID) [PMID 26186194, 28514442, 33961781]; PLXNA2 (BioGRID) [PMID 35271311]; PMP22 (BioGRID/HPRD) [PMID 12119418, 25385046]; PNPLA6 (BioGRID) [PMID 35271311]; POGLUT1 (IntAct/BioGRID) [PMID 26186194, 28514442, 33961781, 35271311]; POGLUT3 (BioGRID) [PMID 35271311]; POLDIP2 (IntAct/BioGRID) [PMID 29568061].
CANX interacts with POLR1E (BioGRID) [PMID 34079125]; POMGNT2 (BioGRID) [PMID 35271311]; POMK (IntAct/BioGRID) [PMID 26186194, 28514442, 32707033, 33961781, 35271311]; POMP (IntAct/BioGRID) [PMID 17948026]; POMT1 (BioGRID) [PMID 35271311]; POMT2 (BioGRID) [PMID 35271311]; PON2 (IntAct/BioGRID) [PMID 29568061, 35271311]; POR (BioGRID) [PMID 31536960, 35271311]; PPIB (BioGRID) [PMID 24981860]; PPP2R1A (BioGRID) [PMID 26344197, 31536960]; PPP6C (BioGRID) [PMID 27684187]; PPT1 (BioGRID) [PMID 25865307, 26217791, 35271311]; PRAF2 (IntAct) [PMID 15757671]; PRDX3 (BioGRID) [PMID 24981860]; PRDX4 (IntAct) [PMID 17644091]; PREB (IntAct/BioGRID) [PMID 25202031, 29568061, 35271311]; PRKAR1A (IntAct/BioGRID) [PMID 29568061]; PRKCSH (BioGRID/HPRD) [PMID 8910335, 22939629]; PRKCZ (IntAct/BioGRID) [PMID 32707033]; PRKN (BioGRID) [PMID 32929329, 35256949, 35509820]; PRNP (BioGRID) [PMID 36543142]; PRRC2C (IntAct/BioGRID) [PMID 29568061]; PRSS21 (BioGRID) [PMID 33961781]; PRXL2A (BioGRID) [PMID 35271311]; PSAP (BioGRID) [PMID 35271311].
CANX interacts with PSKH2 (IntAct/BioGRID) [PMID 32707033]; PSMA6 (BioGRID) [PMID 35831314]; PSMB1 (IntAct) [PMID 17948026]; PSMB5 (IntAct) [PMID 17948026]; PSMC2 (BioGRID) [PMID 26344197]; PTBP1 (BioGRID) [PMID 26344197]; PTGIR (BioGRID) [PMID 21223948]; PTH2R (BioGRID) [PMID 33961781]; PTK7 (BioGRID) [PMID 35271311]; PTPN1 (IntAct/BioGRID) [PMID 29568061, 32877691]; PTPN11 (IntAct) [PMID 35384245]; PTPRA (BioGRID) [PMID 27432908]; PTPRE (IntAct/BioGRID) [PMID 27432908, 28330616]; PTPRH (BioGRID) [PMID 28675297]; PTPRM (BioGRID) [PMID 28675297]; PTPRN (IntAct/BioGRID) [PMID 27432908, 27880917]; PTPRO (BioGRID) [PMID 27432908, 28675297]; PTPRU (BioGRID) [PMID 28675297]; PTRH2 (BioGRID) [PMID 35271311]; PTTG1IP (BioGRID) [PMID 35271311]; PXDN (BioGRID) [PMID 35271311]; PXMP2 (BioGRID) [PMID 34079125]; RAB1A (BioGRID) [PMID 26344197]; RAB1B (BioGRID) [PMID 26344197]; RAB21 (BioGRID) [PMID 35271311].
CANX interacts with RAB2A (BioGRID) [PMID 26344197, 35271311]; RAB3GAP1 (IntAct/BioGRID) [PMID 29568061]; RAB3GAP2 (IntAct/BioGRID) [PMID 29568061]; RAB5A (IntAct/BioGRID) [PMID 31980649]; RAB5C (BioGRID) [PMID 34079125, 35271311]; RAB5IF (BioGRID) [PMID 31536960, 35271311]; RABL3 (IntAct/BioGRID) [PMID 29568061]; RAC1 (BioGRID) [PMID 31871319]; RAC2 (BioGRID) [PMID 31871319]; RAC3 (BioGRID) [PMID 31871319]; RAP1GDS1 (IntAct/BioGRID) [PMID 30021884]; RB1CC1 (BioGRID) [PMID 34226595]; RBM14 (IntAct/BioGRID) [PMID 29568061]; RBM39 (BioGRID) [PMID 28302793]; RBP4 (HPRD) [PMID 8549676]; RCN1 (BioGRID) [PMID 26344197]; RCN2 (BioGRID) [PMID 31536960]; RECQL4 (BioGRID) [PMID 29229926]; REEP5 (IntAct/BioGRID) [PMID 29568061, 34079125]; RER1 (BioGRID) [PMID 35271311]; RET (IntAct/BioGRID) [PMID 35384245, 36736316]; RETREG1 (IntAct/BioGRID) [PMID 29568061]; REXO4 (IntAct/BioGRID) [PMID 29568061]; RFWD3 (IntAct/BioGRID) [PMID 26496610]; RHOA (BioGRID) [PMID 31871319].
CANX interacts with RHOB (BioGRID) [PMID 31871319, 34079125]; RHOBTB2 (BioGRID) [PMID 31871319]; RHOC (BioGRID) [PMID 31871319]; RHOD (BioGRID) [PMID 31871319]; RHOF (BioGRID) [PMID 31871319]; RHOG (BioGRID) [PMID 31871319]; RHOH (BioGRID) [PMID 31871319]; RHOJ (BioGRID) [PMID 31871319]; RHOU (BioGRID) [PMID 31871319]; RHOV (BioGRID) [PMID 31871319]; RIN3 (IntAct/BioGRID) [PMID 32552912]; RINT1 (IntAct/BioGRID) [PMID 29568061]; RIPK4 (IntAct/BioGRID) [PMID 32707033]; RMC1 (IntAct/BioGRID) [PMID 33144569]; RNASE1 (BIND) [PMID 16039588]; RND1 (BioGRID) [PMID 31871319]; RND2 (BioGRID) [PMID 31871319]; RND3 (BioGRID) [PMID 31871319]; RNF113A (IntAct/BioGRID) [PMID 30021884]; RNF123 (BioGRID) [PMID 29676528]; RNF128 (BioGRID) [PMID 32614325]; RNF145 (BioGRID) [PMID 29374057]; RNF149 (BioGRID) [PMID 35271311]; RNF185 (IntAct/BioGRID) [PMID 28273161, 29568061, 35271311]; RNF2 (BioGRID) [PMID 24457600].
CANX interacts with RNF26 (BioGRID) [PMID 36224200]; RNF4 (BioGRID) [PMID 29180619]; RNF43 (BioGRID) [PMID 34702444]; ROR2 (IntAct/BioGRID) [PMID 35384245]; ROS1 (IntAct/BioGRID) [PMID 35384245]; RPA1 (BioGRID) [PMID 24332808]; RPA2 (BioGRID) [PMID 24332808]; RPA3 (BioGRID) [PMID 24332808]; RPL12 (IntAct) [PMID 22314232]; RPL32 (IntAct/BioGRID) [PMID 29568061]; RPL39 (IntAct/BioGRID) [PMID 29568061]; RPL7 (IntAct) [PMID 17258209]; RPN1 (IntAct/BioGRID) [PMID 26344197, 29568061, 34079125, 35271311]; RPN2 (IntAct/BioGRID) [PMID 22045338, 22939629, 26344197, 29568061, 34079125, 35271311]; RPS5 (BioGRID) [PMID 26344197]; RPS6KA5 (IntAct/BioGRID) [PMID 32707033]; RPS6KB1 (IntAct/BioGRID) [PMID 32707033]; RPS6KL1 (IntAct/BioGRID) [PMID 32707033]; RRBP1 (IntAct/BioGRID) [PMID 29568061]; RRP12 (IntAct/BioGRID) [PMID 29568061]; RSKR (IntAct/BioGRID) [PMID 29568061]; RTN4 (IntAct/BioGRID) [PMID 29568061]; RXFP1 (BioGRID) [PMID 33961781]; RXYLT1 (IntAct/BioGRID) [PMID 28514442, 33961781]; RYBP (IntAct/BioGRID) [PMID 34316702].
CANX interacts with S100A6 (IntAct/BioGRID) [PMID 29568061]; S100B (IntAct) [PMID 32814053]; SCAP (BioGRID) [PMID 33961781]; SCARB1 (IntAct/BioGRID) [PMID 29568061, 35271311]; SCCPDH (BioGRID) [PMID 31536960]; SCFD1 (IntAct/BioGRID) [PMID 29568061, 35271311]; SCGB2A1 (BioGRID) [PMID 33961781]; SCIN (IntAct/BioGRID) [PMID 29568061]; SCNN1D (IntAct/BioGRID) [PMID 28514442, 33961781]; SCPEP1 (BioGRID) [PMID 33961781, 35271311]; SDC3 (BioGRID) [PMID 28675297]; SDF2L1 (BioGRID) [PMID 33961781]; SDHA (IntAct/BioGRID) [PMID 29128334]; SEC11A (BioGRID) [PMID 35271311]; SEC16A (IntAct/BioGRID) [PMID 29568061]; SEC22A (BioGRID) [PMID 35271311]; SEC22B (IntAct/BioGRID) [PMID 29568061]; SEC23A (IntAct/BioGRID) [PMID 29568061]; SEC23B (IntAct/BioGRID) [PMID 29568061]; SEC24A (IntAct/BioGRID) [PMID 29568061]; SEC24B (IntAct/BioGRID) [PMID 29568061]; SEC61A1 (IntAct/BioGRID) [PMID 22314232, 29568061, 35271311]; SEC61B (BioGRID) [PMID 26344197, 32788342, 34079125, 35271311]; SEC61G (BioGRID) [PMID 35271311]; SEC62 (BioGRID) [PMID 34079125].
CANX interacts with SEC63 (IntAct/BioGRID) [PMID 29568061]; SECTM1 (IntAct/BioGRID) [PMID 30833792]; SEL1L3 (BioGRID) [PMID 33961781]; SELENOF (BioGRID) [PMID 35271311]; SELENOI (BioGRID) [PMID 35271311]; SEMA4C (BioGRID) [PMID 35271311]; SENP2 (IntAct/BioGRID) [PMID 29568061]; SERP1 (HPRD) [PMID 10601334]; SERPINA1 (IntAct/BioGRID) [PMID 17380188]; SERPINA4 (BioGRID) [PMID 33961781]; SERPINA5 (IntAct/BioGRID) [PMID 28514442]; SERPINF2 (BioGRID) [PMID 10671537]; SERPINH1 (BioGRID) [PMID 35271311]; SGCB (BioGRID) [PMID 35271311]; SGPL1 (BioGRID) [PMID 35271311]; SGSH (BioGRID) [PMID 35271311]; SHMT2 (BioGRID) [PMID 24981860]; SIK1 (IntAct/BioGRID) [PMID 32707033]; SIRT7 (BioGRID) [PMID 22586326]; SLC11A2 (BioGRID) [PMID 35271311]; SLC12A2 (IntAct/BioGRID) [PMID 29568061, 35271311]; SLC12A7 (BioGRID) [PMID 35271311]; SLC15A3 (IntAct/BioGRID) [PMID 30833792]; SLC16A1 (BioGRID) [PMID 35271311]; SLC16A11 (IntAct) [PMID 28666119].
CANX interacts with SLC19A1 (BioGRID) [PMID 35271311]; SLC1A4 (BioGRID) [PMID 35271311]; SLC1A5 (BioGRID) [PMID 35271311]; SLC25A10 (IntAct/BioGRID) [PMID 29568061]; SLC25A13 (IntAct/BioGRID) [PMID 29568061]; SLC25A24 (BioGRID) [PMID 31536960]; SLC25A3 (BioGRID) [PMID 26344197]; SLC25A46 (BioGRID) [PMID 32877691]; SLC26A2 (BioGRID) [PMID 35271311]; SLC29A2 (BioGRID) [PMID 35271311]; SLC2A1 (DIP/BioGRID/HPRD) [PMID 8662691]; SLC30A1 (BioGRID) [PMID 35271311]; SLC33A1 (IntAct/BioGRID) [PMID 26496610]; SLC35A5 (BioGRID) [PMID 35271311]; SLC38A1 (BioGRID) [PMID 35271311]; SLC38A2 (BioGRID) [PMID 35271311]; SLC39A10 (BioGRID) [PMID 35271311]; SLC39A6 (BioGRID) [PMID 35271311]; SLC39A8 (BioGRID) [PMID 35271311]; SLC3A2 (IntAct/BioGRID) [PMID 29568061, 35271311]; SLC44A1 (BioGRID) [PMID 35271311]; SLC44A5 (BioGRID) [PMID 35271311]; SLC4A1 (BioGRID/HPRD) [PMID 10364201]; SLC4A2 (BioGRID) [PMID 35271311]; SLC4A7 (IntAct/BioGRID) [PMID 29568061].
CANX interacts with SLC5A6 (BioGRID) [PMID 35271311]; SLC6A15 (IntAct/BioGRID) [PMID 29568061, 35271311]; SLC6A4 (BioGRID) [PMID 10364189]; SLC6A8 (BioGRID) [PMID 35271311]; SLC7A3 (BioGRID) [PMID 35271311]; SLC9A6 (BioGRID) [PMID 35271311]; SLCO4C1 (BioGRID) [PMID 35271311]; SLIT2 (BioGRID) [PMID 35271311]; SMC4 (IntAct/BioGRID) [PMID 29568061]; SMCR8 (IntAct/BioGRID) [PMID 29568061]; SMIM22 (IntAct) [PMID 29765154]; SMPD1 (IntAct/BioGRID) [PMID 28514442, 33961781]; SMPD4 (IntAct/BioGRID) [PMID 29568061]; SMURF2 (IntAct/BioGRID/HPRD) [PMID 15231748]; SNAP29 (IntAct/BioGRID) [PMID 29568061]; SND1 (IntAct/BioGRID) [PMID 29568061]; SOAT1 (IntAct/BioGRID) [PMID 22045338, 29128334, 29568061]; SORL1 (BioGRID) [PMID 35271311]; SORT1 (BioGRID) [PMID 35271311]; SOX2 (BioGRID) [PMID 34732716]; SPATS2L (IntAct/BioGRID) [PMID 29568061]; SPCS1 (BioGRID) [PMID 35271311]; SPCS2 (IntAct/BioGRID) [PMID 29568061, 35271311]; SPCS3 (IntAct/BioGRID) [PMID 29568061, 35271311]; SPPL2B (BioGRID) [PMID 33961781, 35271311].
CANX interacts with SPRING1 (IntAct/BioGRID) [PMID 28514442, 33961781, 35271311]; SPTAN1 (BioGRID) [PMID 26344197]; SPTBN5 (IntAct/BioGRID) [PMID 29568061]; SPTLC1 (DIP/BioGRID) [PMID 25170080, 35271311]; SQLE (BioGRID) [PMID 32170014]; SRP72 (IntAct/BioGRID) [PMID 29568061]; SRPRA (IntAct/BioGRID) [PMID 29568061]; SRPRB (IntAct/BioGRID) [PMID 29568061, 35271311]; SSR1 (IntAct/BioGRID) [PMID 17380188, 22314232, 29568061, 34079125, 35271311]; SSR3 (IntAct/BioGRID) [PMID 29568061, 35271311]; SSR4 (BioGRID) [PMID 35271311]; ST3GAL1 (BioGRID) [PMID 33961781]; ST3GAL2 (IntAct/BioGRID) [PMID 28514442, 33961781]; ST6GALNAC6 (BioGRID) [PMID 33961781]; ST8SIA3 (IntAct/BioGRID) [PMID 28514442]; STAT1 (IntAct) [PMID 26966684]; STAU1 (IntAct/BioGRID) [PMID 23125841, 29568061]; STBD1 (IntAct/BioGRID) [PMID 29568061]; STIM1 (IntAct/BioGRID) [PMID 29568061, 34079125, 35271311]; STIM2 (IntAct/BioGRID) [PMID 29568061]; STIP1 (BioGRID) [PMID 33239621]; STK32C (IntAct/BioGRID) [PMID 32707033]; STK33 (IntAct/BioGRID) [PMID 32707033]; STT3A (IntAct/BioGRID) [PMID 29568061, 35271311]; STT3B (IntAct/BioGRID) [PMID 29568061, 35271311, 35384245].
CANX interacts with STX18 (IntAct/BioGRID) [PMID 29568061]; STX4 (BioGRID) [PMID 34079125]; STX5 (IntAct/BioGRID) [PMID 29568061]; STYK1 (IntAct/BioGRID) [PMID 32707033]; SUMF2 (BioGRID) [PMID 35271311]; SUMO1 (BioGRID) [PMID 25586181]; SUZ12 (BioGRID) [PMID 24457600]; SVIP (BioGRID) [PMID 17872946]; SWAP70 (IntAct/BioGRID) [PMID 29568061]; SYAP1 (IntAct/BioGRID) [PMID 29568061]; SYK (IntAct) [PMID 32814053]; SYNE3 (BioGRID) [PMID 34079125]; SYPL1 (BioGRID) [PMID 35271311]; TACC1 (IntAct/BioGRID) [PMID 29568061]; TACC2 (IntAct/BioGRID) [PMID 29568061]; TAP1 (IntAct/BioGRID) [PMID 11823531, 30833792, 35271311]; TAP2 (BioGRID) [PMID 35271311]; TAPBP (HPRD) [PMID 9545232]; TAPT1 (IntAct/BioGRID) [PMID 29568061]; TAS1R2 (BioGRID) [PMID 33961781]; TBXA2R (IntAct) [PMID 17644091]; TCF3 (BioGRID) [PMID 22354994]; TCTN1 (IntAct/BioGRID) [PMID 26638075]; TCTN2 (IntAct/BioGRID) [PMID 26638075]; TCTN3 (IntAct/BioGRID) [PMID 26638075, 35271311].
CANX interacts with TECR (IntAct/BioGRID) [PMID 26344197, 29568061, 35271311]; TES (IntAct/BioGRID) [PMID 29568061]; TEX101 (IntAct/BioGRID) [PMID 30097533]; TEX2 (IntAct/BioGRID) [PMID 29568061]; TF (BioGRID/HPRD) [PMID 9312001]; TFAM (BioGRID) [PMID 31536960]; TFRC (BioGRID) [PMID 31536960, 35271311]; TG (HPRD) [PMID 10636893]; TGFB1 (BioGRID) [PMID 27684187]; TGFBR1 (IntAct/BioGRID) [PMID 29568061, 35271311, 36736316]; TGOLN2 (BioGRID) [PMID 35696571]; TIA1 (BioGRID) [PMID 35271311]; TIFAB (IntAct) [PMID 32101751]; TM2D3 (BioGRID) [PMID 35271311]; TM9SF3 (BioGRID) [PMID 35271311]; TMCO1 (BioGRID) [PMID 35271311]; TMED10 (BioGRID) [PMID 35271311]; TMED2 (BioGRID) [PMID 35271311]; TMED5 (BioGRID) [PMID 35271311]; TMED6 (IntAct/BioGRID) [PMID 28514442]; TMED7 (BioGRID) [PMID 35271311]; TMED8 (IntAct/BioGRID) [PMID 29568061]; TMED9 (BioGRID) [PMID 35271311]; TMEM101 (BioGRID) [PMID 35271311]; TMEM106B (IntAct/BioGRID) [PMID 29568061, 33545068].
CANX interacts with TMEM106C (IntAct/BioGRID) [PMID 29568061]; TMEM161B (BioGRID) [PMID 35271311]; TMEM179B (BioGRID) [PMID 33961781, 35271311]; TMEM199 (IntAct/BioGRID) [PMID 29568061]; TMEM201 (BioGRID) [PMID 35271311]; TMEM209 (IntAct/BioGRID) [PMID 29568061]; TMEM230 (IntAct/BioGRID) [PMID 29568061, 35271311]; TMEM237 (BioGRID) [PMID 35271311]; TMEM248 (BioGRID) [PMID 35271311]; TMEM255A (IntAct/BioGRID) [PMID 30833792]; TMEM258 (BioGRID) [PMID 26472760]; TMEM259 (IntAct/BioGRID) [PMID 29568061, 32738194]; TMEM260 (BioGRID) [PMID 35271311]; TMEM30A (IntAct/BioGRID) [PMID 29568061, 35271311]; TMEM33 (BioGRID) [PMID 35271311]; TMEM41B (BioGRID) [PMID 30352685]; TMEM43 (BioGRID) [PMID 35271311]; TMEM67 (BioGRID) [PMID 35271311]; TMEM87A (BioGRID) [PMID 35271311]; TMEM87B (BioGRID) [PMID 35271311]; TMEM95 (BioGRID) [PMID 33961781]; TMPO (IntAct/BioGRID) [PMID 28902428, 29568061, 34079125, 35271311]; TMPRSS11B (IntAct/BioGRID) [PMID 28514442, 33961781, 34709727]; TMPRSS3 (IntAct/BioGRID) [PMID 28514442]; TMT1A (BioGRID) [PMID 34079125, 35271311].
CANX interacts with TMTC3 (BioGRID) [PMID 35271311]; TMTC4 (BioGRID) [PMID 35271311]; TMUB1 (BioGRID) [PMID 35271311]; TMUB2 (BioGRID) [PMID 35271311]; TMX1 (IntAct/BioGRID) [PMID 22045338, 29568061, 35271311]; TMX2 (IntAct/BioGRID) [PMID 22045338, 35271311]; TMX3 (IntAct/BioGRID) [PMID 22045338, 35271311]; TMX4 (IntAct) [PMID 22045338]; TNFAIP8L1 (BioGRID) [PMID 35152003]; TNFRSF1A (IntAct) [PMID 14743216]; TNFSF14 (BioGRID) [PMID 33961781]; TOMM20 (IntAct/BioGRID) [PMID 20627101, 33978709]; TOMM5 (BioGRID) [PMID 31536960]; TOR1A (BioGRID) [PMID 19651773, 23569223, 26186194, 33961781, 35271311]; TOR1AIP1 (IntAct/BioGRID) [PMID 29568061, 35271311]; TOR1AIP2 (IntAct/BioGRID) [PMID 29568061, 35271311]; TOR1B (BioGRID) [PMID 35271311]; TOR3A (IntAct/BioGRID) [PMID 28514442, 33961781]; TP53 (BioGRID) [PMID 32807901]; TPCN1 (BioGRID) [PMID 35271311]; TPGS1 (IntAct/BioGRID) [PMID 29568061]; TPP1 (BioGRID) [PMID 31536960, 35271311]; TPR (IntAct/BioGRID) [PMID 29568061]; TRAF6 (BioGRID) [PMID 23514740]; TRHDE (IntAct/BioGRID) [PMID 28514442, 33961781].
CANX interacts with TRIM13 (IntAct/BioGRID) [PMID 29568061]; TRIM14 (BioGRID) [PMID 29053956]; TRIM25 (BioGRID) [PMID 29117863]; TRIM33 (BioGRID) [PMID 36261009]; TRIM37 (BioGRID) [PMID 33194618]; TRIM5 (BioGRID) [PMID 35545034]; TRIM67 (BioGRID) [PMID 36215168]; TRPM7 (IntAct/BioGRID) [PMID 29568061]; TRPV4 (IntAct) [PMID 16293632]; TSHR (BIND/BioGRID/HPRD) [PMID 12383251]; TSPAN14 (BioGRID) [PMID 35271311]; TSPAN6 (BioGRID) [PMID 35271311]; TSSK3 (IntAct/BioGRID) [PMID 32707033]; TTC13 (BioGRID) [PMID 35271311]; TTK (BioGRID) [PMID 35271311]; TTR (HPRD) [PMID 8549676]; TUFM (BioGRID) [PMID 26344197]; TXNL1 (IntAct/BioGRID) [PMID 29568061]; TYRO3 (IntAct/BioGRID) [PMID 35384245]; U2AF2 (BioGRID) [PMID 26641092]; UBE2G2 (BioGRID) [PMID 35271311]; UBE2J1 (IntAct/BioGRID) [PMID 29568061]; UBE2M (BioGRID) [PMID 28581483]; UBE2V2 (IntAct/BioGRID) [PMID 29568061]; UBE4A (IntAct/BioGRID) [PMID 29568061].
CANX interacts with UBL4A (BioGRID) [PMID 23246001]; UBQLN2 (BioGRID) [PMID 30442662, 33277362]; UBXN4 (IntAct/BioGRID) [PMID 16968747, 29568061]; UBXN6 (BioGRID) [PMID 22337587]; UFL1 (IntAct/BioGRID) [PMID 29568061, 32807901]; UGGT1 (BioGRID) [PMID 35271311]; UGGT2 (BioGRID) [PMID 35271311]; UGT1A5 (BioGRID) [PMID 33961781]; UGT8 (IntAct/BioGRID) [PMID 29568061, 35271311]; UNC5B (IntAct/BioGRID) [PMID 29568061]; UNC93B1 (IntAct/BioGRID) [PMID 30833792]; UQCRC1 (BioGRID) [PMID 31536960]; UQCRC2 (BioGRID) [PMID 26344197, 31536960]; UQCRH (BioGRID) [PMID 31536960]; UQCRQ (BioGRID) [PMID 31536960]; USP19 (IntAct) [PMID 19465887]; UST (IntAct/BioGRID) [PMID 28514442, 33961781]; UTRN (DIP) [PMID 25170080]; UXS1 (BioGRID) [PMID 35271311]; VAPA (IntAct/BioGRID) [PMID 29568061, 34079125, 35271311]; VAPB (IntAct/BioGRID) [PMID 29568061, 35271311]; VCP (IntAct/BioGRID) [PMID 17948026, 23383273, 26344197, 31536960, 35271311]; VDAC1 (IntAct/BioGRID) [PMID 22045338, 29128334, 31536960]; VDAC2 (IntAct/BioGRID) [PMID 22045338, 29568061, 31536960]; VEZT (IntAct/BioGRID) [PMID 29568061].
CANX interacts with VIRMA (BioGRID) [PMID 29507755]; VLDLR (BioGRID) [PMID 29371607]; VMA21 (BioGRID) [PMID 35271311]; VNN2 (IntAct/BioGRID) [PMID 30021884]; VRK2 (IntAct/BioGRID) [PMID 29568061, 35271311]; VTCN1 (BioGRID) [PMID 32938586]; WDR1 (IntAct/BioGRID) [PMID 29568061]; WDR41 (IntAct/BioGRID) [PMID 29568061]; WDR44 (IntAct/BioGRID) [PMID 29568061]; WDR46 (IntAct/BioGRID) [PMID 30021884]; WDR5 (BioGRID) [PMID 33022573]; WFS1 (BioGRID) [PMID 35271311]; WIPI2 (BioGRID) [PMID 30340022]; WLS (BioGRID) [PMID 35271311]; WNT10A (BioGRID) [PMID 33961781]; WNT11 (BioGRID) [PMID 35271311]; WNT16 (IntAct/BioGRID) [PMID 28514442]; WNT3A (IntAct/BioGRID) [PMID 26186194, 28514442, 33961781]; WNT7A (IntAct/BioGRID) [PMID 28514442]; WWOX (IntAct/BioGRID) [PMID 24550385, 29568061, 35271311]; XBP1 (IntAct) [PMID 25239945]; XXYLT1 (BioGRID) [PMID 35271311]; YBX1 (IntAct) [PMID 25497084]; YIPF3 (BioGRID) [PMID 21757827]; YKT6 (IntAct/BioGRID) [PMID 29568061].
CANX interacts with YTHDF3 (IntAct/BioGRID) [PMID 29568061]; ZC3HAV1 (IntAct/BioGRID) [PMID 29568061]; ZDHHC6 (BioGRID) [PMID 35271311]; ZFP37 (IntAct/BioGRID) [PMID 30021884]; ZFPL1 (BioGRID) [PMID 34079125]; ZMPSTE24 (BioGRID) [PMID 35271311]; ZNF177 (IntAct/BioGRID) [PMID 30021884]; ZNF598 (BioGRID) [PMID 28685749]; ZNRF4 (BioGRID) [PMID 21205830]; ZRANB1 (BioGRID) [PMID 35944360].
CANX is in a complex with DDOST (CORUM) [PMID 22016385]; DERL1 (CORUM) [PMID 22016385]; DERL2 (CORUM) [PMID 22016385]; RPN1 (CORUM) [PMID 22016385]; RPN2 (CORUM) [PMID 22016385]; SELENOK (CORUM) [PMID 22016385]; SELENOS (CORUM) [PMID 22016385]; STT3A (CORUM) [PMID 22016385]; VCP (CORUM) [PMID 22016385].